Organism: Homo sapiens
Source: Gene Ontology annotations
Aspect: cellular component
Evidence codes: IDA direct assay

Genes annotated directly (2):
- IL6ST (interleukin 6 cytokine family signal transducer): part of, IDA PMID:39532904
- LIFR (LIF receptor subunit alpha): part of, IDA PMID:39532904

GO term: type II oncostatin-M receptor complex
A heterodimeric receptor for the cytokine LIF (leukemia inhibitory factor). In humans the receptor complex is made up of the gene products gp130 and LIFR.
Identifier: GO:0140370
Synonyms: leukemia inhibitory factor receptor complex
Parent terms: is a plasma membrane signaling receptor complex
